Curated Gene Ontology annotations of one organism
Evidence codes: ISS sequence or structural similarity

magnesium ion binding (molecular function, GO:0000287)
- cof (HMP-PP phosphatase): enables, ISS

phosphatase activity (molecular function, GO:0016791)
- cof: enables, ISS

protein homodimerization activity (molecular function, GO:0042803)
- hemF (Oxygen-dependent coproporphyrinogen-III oxidase): enables, ISS

ribonucleoside triphosphate phosphatase activity (molecular function, GO:0017111)
- YpsIP31758_3483 (Inosine/xanthosine triphosphatase): enables, ISS

transaldolase activity (molecular function, GO:0004801)
- tal (Transaldolase): enables, ISS

plasma membrane (cellular component, GO:0005886)
- lsrA (Autoinducer 2 import ATP-binding protein LsrA): located in, ISS

Organism: Yersinia pseudotuberculosis IP 31758
